microRNA set: GO0004683 calmodulin dependent protein kinase activity
Species: Homo sapiens
Database: miEAA, miRWalk GO mature

microRNAs (17):
hsa-let-7a-5p, hsa-miR-1-3p, hsa-miR-100-5p, hsa-miR-103a-3p, hsa-miR-16-5p, hsa-miR-185-5p, hsa-miR-186-5p, hsa-miR-192-5p, hsa-miR-193b-3p, hsa-miR-215-5p, hsa-miR-219a-5p, hsa-miR-26b-5p, hsa-miR-331-3p, hsa-miR-335-5p, hsa-miR-484, hsa-miR-7-5p, hsa-miR-98-5p
